positive regulation of phospholipase C/protein kinase C signal transduction
Bos taurus, Gene Ontology annotations

Any process that activates or increases the frequency, rate or extent of phospholipase C/protein kinase C signal transduction.

Identifier: GO:0141214
Synonyms: positive regulation of PLC/PKC signal transduction
Parent terms: is a positive regulation of intracellular signal transduction
Regulates: positively regulates phospholipase C/protein kinase C signal transduction
Aspect: biological process
Evidence codes: IEA electronic annotation

Genes annotated directly (1):
- ABL1 (ABL proto-oncogene 1, non-receptor tyrosine kinase): involved in, IEA
